mmu-miR-15b-3p
Mus musculus, RegNetwork

Targets (19):
- Atp6ap2 (ATPase, H+ transporting, lysosomal accessory protein 2)
- Cask (calcium/calmodulin dependent serine protein kinase)
- Dcaf1 (DDB1 and CUL4 associated factor 1)
- Eif1b (eukaryotic translation initiation factor 1B)
- Hmgcl (3-hydroxy-3-methylglutaryl-Coenzyme A lyase)
- Hnrnph2 (heterogeneous nuclear ribonucleoprotein H2)
- Huwe1 (HECT, UBA and WWE domain containing 1)
- Larp1 (La ribonucleoprotein 1, translational regulator)
- Lrch3 (leucine-rich repeats and calponin homology (CH) domain containing 3)
- Lrrc4 (leucine rich repeat containing 4)
- Pdzk1 (PDZ domain containing 1)
- Pfn2 (profilin 2)
- Rab18 (RAB18, member RAS oncogene family)
- Scn9a (sodium channel, voltage-gated, type IX, alpha)
- Sec24c (SEC24 homolog C, COPII coat complex component)
- Spink8 (serine peptidase inhibitor, Kazal type 8)
- Tcf7l1 (transcription factor 7 like 1 (T cell specific, HMG box))
- Tcf7l2 (transcription factor 7 like 2, T cell specific, HMG box)
- Tm9sf2 (transmembrane 9 superfamily member 2)
